Compounds and their targets, Probes & Drugs
Organism: Homo sapiens

PD004857: CELA1 (inhibitor)
Cumidine: CELA1 (inhibitor)
PD059483: CELA1 (inhibitor)
Mdl 101,146: CELA1 (inhibitor); ELANE (inhibitor)
PD004278: CELA1 (inhibitor; covalent)
PD007725: CELA1 (inhibitor; covalent)
PD059510: CELA1 (inhibitor; covalent)
PD193470: CELA1 (inhibitor; covalent)
PD193717: CELA1 (inhibitor; covalent)
PD193799: CELA1 (inhibitor; covalent)
PD194308: CELA1 (inhibitor; covalent)
PD194315: CELA1 (inhibitor; covalent)
PD194567: CELA1 (inhibitor; covalent)
PD194569: CELA1 (inhibitor; covalent)
PD194571: CELA1 (inhibitor; covalent)
PD194825: CELA1 (inhibitor; covalent)
PD194844: CELA1 (inhibitor; covalent)
PD195005: CELA1 (inhibitor; covalent)
PD195039: CELA1 (inhibitor; covalent)
PD195040: CELA1 (inhibitor; covalent)
PD195285: CELA1 (inhibitor; covalent)
ERDOSTEINE: CELA1 (modulator)
PD135673: CELA2A (covalent)
PD134761: CELA2A (covalent); ELANE (covalent)
PD134762: CELA2A (covalent); ELANE (covalent)
PD134763: CELA2A (covalent); ELANE (covalent)
PD134764: CELA2A (covalent); ELANE (covalent)
PD134765: CELA2A (covalent); ELANE (covalent)
PD134766: CELA2A (covalent); ELANE (covalent)
PD134767: CELA2A (covalent); ELANE (covalent)
PD134768: CELA2A (covalent); ELANE (covalent)
PD134769: CELA2A (covalent); ELANE (covalent)
PD134770: CELA2A (covalent); ELANE (covalent)
PD134771: CELA2A (covalent); ELANE (covalent)
PD134772: CELA2A (covalent); ELANE (covalent)
PD134773: CELA2A (covalent); ELANE (covalent)
PD134774: CELA2A (covalent); ELANE (covalent)
PD134775: CELA2A (covalent); ELANE (covalent)
PD134776: CELA2A (covalent); ELANE (covalent)
PD134777: CELA2A (covalent); ELANE (covalent)
